PER2
Homo sapiens, miEAA, miRTarBase mature

microRNAs (79):
hsa-miR-103a-2-5p hsa-miR-133a-3p hsa-miR-181a-5p hsa-miR-181b-5p hsa-miR-181c-5p hsa-miR-181d-5p hsa-miR-1827 hsa-miR-186-5p hsa-miR-21-5p hsa-miR-24-3p hsa-miR-25-3p hsa-miR-27b-5p hsa-miR-29b-2-5p hsa-miR-30a-5p hsa-miR-30b-5p hsa-miR-30c-5p hsa-miR-30d-5p hsa-miR-30e-5p hsa-miR-3133 hsa-miR-3187-3p hsa-miR-32-5p hsa-miR-363-3p hsa-miR-3664-3p hsa-miR-367-3p hsa-miR-3929
hsa-miR-425-3p hsa-miR-4281 hsa-miR-4325 hsa-miR-4433a-3p hsa-miR-4435 hsa-miR-4478 hsa-miR-4534 hsa-miR-4540 hsa-miR-4649-3p hsa-miR-4653-3p hsa-miR-4695-5p hsa-miR-4699-3p hsa-miR-4701-5p hsa-miR-4715-5p hsa-miR-4722-5p hsa-miR-4768-3p hsa-miR-485-5p hsa-miR-495-3p hsa-miR-507 hsa-miR-5087 hsa-miR-510-5p hsa-miR-512-5p hsa-miR-548s hsa-miR-555 hsa-miR-557
hsa-miR-5580-3p hsa-miR-561-3p hsa-miR-5688 hsa-miR-5690 hsa-miR-571 hsa-miR-588 hsa-miR-590-5p hsa-miR-6078 hsa-miR-645 hsa-miR-6514-5p hsa-miR-6515-3p hsa-miR-659-3p hsa-miR-665 hsa-miR-6715a-3p hsa-miR-6771-5p hsa-miR-6808-5p hsa-miR-6811-3p hsa-miR-6815-3p hsa-miR-6861-5p hsa-miR-6884-5p hsa-miR-6893-5p hsa-miR-7160-5p hsa-miR-7703 hsa-miR-7977 hsa-miR-8064
hsa-miR-8082 hsa-miR-92a-3p hsa-miR-92b-3p hsa-miR-940
